Disease: congenital glutamine deficiency
Species: Drosophila melanogaster
Database: Alliance of Genome Resources disease annotations
Description: An amino acid metabolic disorder characterized by onset at birth of encephalopathy, lack of normal development, seizures, and hypotonia associated with variable brain abnormalities that has material basis in homozygous mutation in the GLUL gene on chromosome 1q25.3.
Identifier: DOID:0070544
Synonyms: CONGENITAL BRAIN DYSGENESIS DUE TO GLUTAMINE SYNTHETASE DEFICIENCY; GLND; Glutamine synthase deficiency, congenital systemic; Glutamine synthetase deficiency, congenital systemic
Parent terms: is a autosomal recessive disease; is a amino acid metabolic disorder
Evidence codes: IEA electronic annotation

Associated genes (2):
- Gs1 (Glutamine synthetase 1): implicated via orthology, IEA based on GLUL (Hsa)
- Gs2 (Glutamine synthetase 2): implicated via orthology, IEA based on GLUL (Hsa)
